Organism: Rattus norvegicus
Source: Gene Ontology annotations
Aspect: biological process
Evidence codes: IBA biological aspect of ancestor; IEA electronic annotation; ISO sequence orthology; ISS sequence or structural similarity

Genes annotated directly (10):
- Cnot7 (CCR4-NOT transcription complex, subunit 7): acts upstream of or within, ISO
- Noct (nocturnin): acts upstream of or within, ISO
- Limd1 (LIM domain containing 1): acts upstream of or within, ISO
- Ago2 (argonaute RISC catalytic component 2): involved in, ISO
- Patl1 (PAT1 homolog 1, processing body mRNA decay factor): involved in, ISS; IBA; IEA; ISO
- Edc3 (enhancer of mRNA decapping 3): involved in, IBA
- Atxn2 (ataxin 2): involved in, ISO
- Ddx6 (DEAD-box helicase 6): acts upstream of or within, ISO | involved in, IBA; ISO
- Patl2 (PAT1 homolog 2): involved in, IBA
- Dync1h1 (dynein cytoplasmic 1 heavy chain 1): involved in, ISO

Genes annotated directly: involved in, IEA; ISO (4):
Eif4enif1, Lsm14a, Rc3h1, Tnrc6a

GO term: P-body assembly
The aggregation, arrangement and bonding together of proteins and RNA molecules to form a cytoplasmic mRNA processing body.
Identifier: GO:0033962
Synonyms: cytoplasmic mRNA processing body assembly; P body assembly
Parent terms: is a membraneless organelle assembly
